Gene list: PMC7035007-medi-99-e19022-s001.docx-0-Down-regulated Differentially Expressed Genes dDEGs
Species: Homo sapiens
Database: Enrichr library Rummagene signatures
Study: PMC7035007
Set type: gene sets mined from supplementary tables of open-access papers
Resource: https://rummagene.com/

Labelled down (625):
ABAT, ABCC3, ABCC9, ABTB2, ACE, ACKR3, ACSS1, ACSS3, ACVR2A, ACVRL1, ADAM33, ADAMTS14, ADAMTS5, ADAMTSL1, ADAMTSL4, ADARB1, ADD2, ADGRD1, ADGRG1, ADGRG6, ADM, ADORA1, ADRA2A, AHNAK2, AKR1C1,
AKR1C2, AKR1C3, AKR1C4, ALDH1A1, ALDH1B1, ALDH3A1, ALDH3A2, ALPK2, AMPD3, AMPH, ANGPT1, ANGPTL2, ANKRD35, ANO4, ANPEP, ANXA3, AOX1, APBB1IP, APOD, ARHGAP12, ARHGAP21, ARHGAP27, ARHGAP29, ARHGAP32, ARHGAP6,
ARHGEF28, ARHGEF3, ARHGEF5, ARMH4, ARSI, ASS1, AUTS2, B3GNT5, B4GALT6, BAALC, BACE2, BAG2, BCL6, BDKRB1, BDKRB2, BEND6, BEX4, BHLHE41, BHMT2, BICC1, BMP2K, BNC1, BNC2, C1S, C3,
CABLES1, CAMK2N1, CAPG, CARD6, CATSPERT, CCDC136, CCDC71L, CCDC8, CCDC80, CCN5, CD302, CD55, CDCA7L, CDCP1, CDH4, CDON, CEACAM1, CEACAM21, CEACAM5, CEACAM6, CEACAM7, CELF2, CEP112, CERKL, CFAP69,
CFD, CGNL1, CH25H, CHN1, CIT, CITED2, CLCA2, CLDN11, CLEC14A, CLGN, CLIC3, CLIP3, CLMP, CLU, CMBL, CNIH3, CNN2, CNTN3, COL11A1, COL12A1, COL13A1, COL27A1, COL8A2, COLEC12, CORO2B,
CPED1, CPM, CPXM2, CPZ, CRABP2, CSDC2, CSF1, CSMD2, CTHRC1, CTSK, CTSL, CTSV, CYBRD1, CYP11A1, CYP27A1, DAB2, DAPK2, DCHS1, DCN, DDIT4L, DENND2D, DEPDC7, DHCR24, DHRS3, DMKN,
DPP4, DPT, DPYSL3, DRAM1, DSEL, DST, DTNB, DTWD1, EEPD1, EFEMP1, EGFR, EGR1, EGR2, EGR3, EHBP1, EIF4E3, ELL2, EMP1, EMX2, ENPP1, ENPP2, EOGT, EPB41L1, EPB41L3, EPHA4,
EPHB2, EPHB3, EPHX2, ETNK2, EVC, F3, FAT4, FBLN1, FBLN5, FBLN7, FBN2, FBXL7, FBXO32, FGF2, FGF7, FGFR2, FIBCD1, FIBIN, FLRT2, FMN1, FMNL2, FNBP1L, FOS, FOSB, FOXD1,
FOXF2, FOXL2, FOXO1, FOXRED2, FRAS1, FRMD5, FTH1, FUT8, G0S2, GABBR2, GAD1, GALNT15, GALNT6, GAS1, GAS6, GAS7, GASK1B, GATA2, GCLM, GDNF, GDPD5, GFPT2, GFRA1, GLI3, GLIS1,
GLIS3, GLT8D2, GNG2, GPC4, GPC6, GPNMB, GPR153, GPR68, GPRC5A, GRAMD1C, GREM2, GRIN2D, GSAP, GSE1, GSTM1, GSTM5, GYPC, HAND2, HAPLN1, HEBP2, HIVEP2, HMCN1, HMOX1, HOMER2, HOXD9,
HR, HS3ST3A1, HS3ST3B1, HSD17B14, HSD3B7, HSPA2, HSPB3, HSPB6, HUNK, IFIT1, IFIT1B, IGF2, IGFBP3, IGFBP6, IL13RA2, IL1R1, IL20RA, IL20RB, IL7, IMPA2, INHBB, INPP4B, INSIG1, INSYN1, INSYN2B,
IRS1, IRS2, IRX1, IRX2, ISLR, ITGA11, ITGA4, ITGB8, ITPR3, ITSN1, JCAD, JCHAIN, JDP2, KAT2B, KBTBD11, KCNC4, KCNIP3, KCNJ15, KCNJ6, KCNJ8, KCNK1, KCNK15, KCNK2, KCNMA1, KCTD12,
KIAA1549L, KIF26B, KLF5, KLHL13, KREMEN1, LAMA2, LAMA4, LAYN, LHX9, LIMCH1, LIMK1, LIPC, LNX1, LOXL1, LPXN, LRIG3, LRRC15, LRRK1, LRRN4CL, LSAMP, LYNX1, LYNX1-SLURP2, LYPD6, MACIR, MACROD2,
MAFB, MALT1, MAN1A1, MAN1C1, MAP6, MASP1, MBOAT1, MBP, MDK, MECOM, MEGF6, MEIS1, MEIS2, MELTF, MET, MFAP4, MFAP5, MGARP, MID1, MKX, MLPH, MME, MMP2, MSI2, MSTN,
MTSS2, MX1, MX2, MYBL1, MYH10, MYH2, NABP1, NCAM1, NCOA2, NDN, NDNF, NDRG4, NDST1, NEK10, NEO1, NFASC, NFIX, NHSL3, NIPAL2, NKX3-1, NLGN1, NRG1, NRN1, NRP2, NTNG1,
NXN, NYNRIN, OAS2, OCIAD2, OGFRL1, OLFM1, OLFML3, OSBPL3, PALMD, PAMR1, PAPPA, PARD3B, PBX1, PCBP3, PCDH18, PCDHB14, PCOLCE, PDE1A, PDE1C, PDE7B, PDGFD, PDLIM4, PDZRN3, PGF, PID1,
PKIA, PKP4, PLA2R1, PLCD3, PLCE1, PLEKHA5, PLEKHG5, PLEKHH2, PLK2, PLPP3, PLXNC1, PNPLA7, PODN, POPDC3, POU2F2, PPL, PRDM1, PRELP, PRICKLE1, PRICKLE2, PRKAR2B, PRPS1, PRR16, PRR5, PRSS12,
PRUNE2, PSD4, PSG1, PSG3, PSG4, PSG6, PSG7, PSG8, PSG9, PTCHD4, PTGDS, PTGFR, PTGFRN, PTH1R, PTK7, PTPRB, PTPRU, PYGL, QPRT, RAB11FIP2, RAB27B, RAB3B, RAD23B, RALGPS2, RARRES2,
RASA2, RASSF2, RBM47, RCAN2, RDH10, RECK, RETREG1, REV3L, RFX8, RGCC, RGN, RHOBTB1, RHOD, RIPK3, RIPOR3, RNF182, ROR2, RPS6KA2, RSPO3, RSPO4, RUNX1T1, RUNX2, S1PR1, SALL1, SATB1,
SBF2, SBSN, SCARA3, SCD, SCIN, SCN2A, SCUBE2, SDC1, SDC3, SDC4, SELENOP, SEMA3A, SEMA7A, SERPINB7, SERPINE2, SERPING1, SFRP1, SFRP2, SGCD, SH2D4A, SH3BP5, SH3D19, SHANK3, SHC3, SHROOM3,
SIM1, SIRPA, SIRPB1, SIRPG, SLC16A2, SLC16A4, SLC16A5, SLC1A3, SLC1A7, SLC25A23, SLC25A27, SLC38A5, SLC43A3, SLC44A1, SLC7A8, SLC9A7, SLC9A9, SLIT2, SMAD9, SMARCA2, SMO, SMYD3, SNCAIP, SNED1, SORCS2,
SOX9, SPATA13, SPON1, SPON2, SPP1, SRPX2, SSC5D, SSTR1, ST6GALNAC5, STARD5, STC1, STEAP1, STEAP1B, STEAP2, STMN3, STX1B, STXBP6, SULF1, SULF2, SVEP1, SYNC, SYNDIG1, SYPL2, SYTL2, TACSTD2,
TAFA5, TAMALIN, TANC2, TBX1, TBX3, TBX5, TCF21, TCF7L2, TENM2, TENM3, TENM4, TFAP2A, TFAP2C, TGFA, TGFBR2, TGFBR3, THRB, THSD1, THY1, TLE4, TLN2, TM4SF20, TMEM119, TMEM144, TMEM154,
TMEM158, TMEM171, TMEM200B, TNC, TNFAIP8, TNFRSF10A, TNFRSF10B, TNFRSF10C, TNFRSF10D, TNFRSF19, TNFRSF1B, TNFRSF21, TOX, TOX2, TRHDE, TRIL, TRIM2, TRPV4, TSC22D2, TSHZ1, TSHZ2, TSHZ3, TTC9, TUB, TWIST1,
TWIST2, UBL3, USP54, VAT1L, VGLL3, VIT, VSTM2L, VSTM4, VWA5A, VWCE, VXN, WEE1, WNT4, WNT5A, WNT5B, ZEB1, ZFHX4, ZFP36, ZFPM2, ZIC1, ZIC4, ZKSCAN8, ZNF281, ZNF516, ZNF521
